# HP_ABNORMAL_NERVOUS_SYSTEM_ELECTROPHYSIOLOGY

Organism: Homo sapiens
Source: MSigDB 2026.2.Hs, Human Phenotype Ontology

Abnormal nervous system electrophysiology. An abnormality of the function of the electrical signals with which nerve cells communicate with each other or with muscles as measured by electrophysiological investigations. [https://orcid.org/0000-0002-0736-9199]

Members (778):
EP300, PRKCZ, STRADA, CHRNA4, CUX2, CUL3, DDC, TMEM106B, FBLN5, TYR, KCNMA1, NDC1, SCN1A, ZFHX3, NDUFAF8, ARHGEF9, EEF1A2, PEX1, SLC38A3, GRIN1, SLC5A7, PRX, SLC44A1, YWHAE, ATN1,
GABRD, MCCC1, ERCC6, WASHC5, ABCA4, MTHFS, PNPT1, ALG11, LAMA2, EXOC8, C1QBP, TIMM8A, ERCC4, NUS1, ARFGEF1, UBAP1, ADGRG1, SATB1, NTRK2, AMT, KCNQ2, DEPDC5, SLC6A1, ALDH4A1, ATP1A3,
SNAP29, ASPA, GPAA1, SAMD9L, CPA6, RNF170, NTRK1, LRPPRC, PLP1, CLCN4, HYCC1, TRIM2, ALG13, MT-ND4, CACNA2D1, MT-ND5, OTOF, CPLX1, CWC27, PEX14, PRPS1, CREBBP, DST, TBC1D2B, NECAP1,
ERCC5, SLC13A5, DLL4, SCN9A, BAIAP2, GABRA5, MT-TL1, OPA1, CERS1, KCNB1, GOSR2, SNX10, XPA, UBA5, EGR2, SLC25A15, GABBR2, NOTCH3, MT-ND2, ATP7A, MT-TF, DHH, CHASERR, KCNA2, IDUA,
GABRA2, WDR73, NDUFS4, LIG3, TPRKB, NDUFA9, SLC39A8, RELN, JRK, FLVCR1, TBL1XR1, NIT1, ALG1, PEX13, ALG14, GRIN2B, IREB2, CACNA1G, COQ4, TPI1, FGD4, RTTN, KCNJ18, DIAPH3, GLS,
DARS2, KCNAB2, MED25, SPOUT1, PGAP3, AIMP1, GRIN2D, NARS2, HSPG2, ABCA5, HCFC1, GAD1, ELFN1, CLTC, SCN3A, PIGP, PHACTR1, NALCN, CLCN6, MT-CO1, IQSEC2, PDPN, BAG3, CPLANE1, MORC2,
XPO1, NF1, SNIP1, GOLGA2, ZNF148, SETX, TUBB2A, MTHFR, ABCD1, PRICKLE1, CNKSR2, SV2A, LAGE3, LARS2, TBCB, CAPRIN1, PIGQ, SLC1A4, FLNC, RAB3GAP1, DAOA, TFE3, NTNG1, HSD17B4, MYT1L,
WDR4, GRM7, DTNA, FZR1, NSD2, LRSAM1, TBK1, ITPR3, PSAP, MED16, CHMP2B, GABRB3, ITGB6, AARS1, SLC1A3, ATL3, CBS, GYS1, TNFSF11, LUZP1, GLYCTK, PEX26, ARHGEF10, ESAM, COG3,
CACNA1H, YEATS2, SPTLC2, UFSP2, KCNC2, GLUD1, UGGT1, SYNGAP1, NPRL3, MAPK10, PIGT, INPP4A, TRIT1, PRUNE1, UBE3A, MPDU1, SZT2, STARD7, PSEN1, AFG3L2, GNB1, GRIN2A, CILK1, BCKDK, CDKL5,
HCN1, ALG2, EPG5, PAN2, GRIA1, KIF1B, PIK3CA, FOXG1, CTNND2, FXN, PIGA, PHF6, KLC4, DDB2, EMILIN1, PACSIN3, RBPJ, MTOR, SACS, SETBP1, SHQ1, TET3, PEX5, PIDD1, SRPX2,
PEX3, ERMARD, CLN5, PRNP, MT-TH, GABRB2, KMT2D, EBP, RIPOR2, ITPR1, TICAM1, ALG3, PDE2A, MT-TW, RNF13, TRAPPC12, DRD3, CRH, CADM3, NUP133, LMNB1, PDK3, VAMP2, SNRPN, KCNH5,
MMP23B, CHRNA2, DALRD3, HID1, ERCC8, GON7, ATP6V1A, FAM177A1, MT-TS1, SLC35A2, UNC93B1, EFHC1, NPRL2, NGLY1, GCSH, FBXO28, APOL2, HIBCH, PCDH12, NDRG1, SPG11, SYN2, RTN4R, TRPM3, ATP6V1B2,
ATXN10, VCP, MICAL1, SH3TC2, ACTL6B, TRPV4, RNU2-2, MECR, CACNA1B, POGZ, DCX, SORD, DEGS1, ABHD12, TYMP, TBCK, ALDH7A1, MAPT, GJB1, NSRP1, PIGG, ST3GAL5, CLN6, PAFAH1B1, NLGN3,
UBAP1L, NTNG2, MT-ND6, SLC6A17, UFC1, DPAGT1, SLC32A1, EMC1, BCS1L, CHI3L1, AHDC1, SPTBN1, PI4KA, DNAJC3, KCNT1, CTDP1, SEMA6B, SLC25A46, TRIM63, MARK2, SCN1B, ERCC2, DHX16, PHGDH, WDR45,
ATP11A, PRODH, CD274, ADARB1, LAMC3, NFASC, TYROBP, HECW2, CTNNA2, RBSN, ARV1, PIGW, SPEN, SIK1, NOTCH2NLC, ZEB2, UBTF, DOCK7, TLR3, ADGRV1, AP1S2, CLTCL1, EOGT, MARCHF6, GABRA3,
SCAPER, RAI1, PPFIA3, DCAF8, NUP107, KCNJ11, NSF, EIF2S3, DNM2, PI4K2A, ABCC8, OCRL, RPL10, AHR, TTPA, MSL2, SPG21, VARS2, MAP1B, COX4I1, AAAS, TRA2B, KCNT2, PCDH19, REEP1,
NAXE, LTBP3, GALC, COX6B1, BRAT1, TRAF3, IGHMBP2, NLRP3, FGF13, FDXR, YME1L1, KARS1, SYNJ1, MT-TQ, SCP2, DENND5A, JPH1, VAMP1, CASZ1, SLC25A22, CASK, ZNHIT3, DAG1, CACNB4, KCNH1,
MECP2, LMNA, SCN8A, ARHGEF2, SPTLC1, GARS1, ATAD1, FBN1, STUB1, CHD2, GFM2, KIF1A, MAP2K2, MTMR2, PEX2, MT-TS2, MFSD8, ERCC3, UCHL1, SUCLA2, RHOBTB2, ATP1A2, LRRC8C, CLTRN, PLEKHG5,
FH, RCC1, MATR3, YWHAG, CUL4B, SNF8, BRAF, MT-ATP6, FGF12, UPB1, CSTB, MPZ, ARHGAP31, SYT2, HIKESHI, ATXN1, SAMD12, SLC33A1, KRAS, ERCC1, CHRNB2, GNB2, DNM1, CARS2, SLC6A19,
JKAMP, OTX2, MOGS, TUBA4A, FOXP1, CCDC88A, TREM2, WNK1, COX16, MT-ND1, PEX6, GLI2, RETREG1, ARFGEF2, EDNRB, D2HGDH, CACNA1S, CHCHD10, RUSC2, AIFM1, PTRH2, ST3GAL3, PDHA1, OTUD7A, GABRB1,
TP53RK, MAP2K1, PRKAG2, NDUFS2, PMP22, MMADHC, CNTNAP1, MDH1, ATP10A, LITAF, PEX12, AP3B2, RAPGEF2, CYFIP2, CLCN7, SLC9A6, PTPN23, HSPB8, HTR2A, DNM1L, PIGO, MDGA2, CYP27A1, COL6A1, BCL11A,
TOP2B, SKI, CTBP1, TGFB1, PEX19, SLC12A5, HRAS, CCDC47, PPFIBP1, KCNC1, WWOX, GFM1, GRN, IER3IP1, GRIA3, HMGCL, OCA2, SPG7, ALS2, GTPBP2, MPV17, RERE, COL4A2, KCNQ3, CNPY3,
HIC1, TDP1, PLAA, OSGEP, PLA2G6, NECTIN1, DPM2, RAB3GAP2, CTSA, SMS, MFN2, FGFRL1, SMC1A, CNTN2, PLCH1, POMT2, GTF3C3, UGDH, KLHL20, SLC12A6, PLPBP, MTRFR, PNPO, SQSTM1, CAMSAP1,
ABCB7, GJC2, SBF1, AIMP2, CNGB3, SPTAN1, CCT5, MED23, SCARB2, PIGV, AFG2A, PGAM2, TNRC6A, FIG4, PEX16, ATP7B, COX18, MYH3, FKTN, PARS2, DOCK6, MYH14, STX1B, B3GALNT2, PRRT2,
SPTBN4, PNKP, SLC2A1, PRPH2, UBA1, NEDD4L, PCK1, HK1, DOLK, LARGE1, AARS2, KCTD7, PACS2, HPDL, MED17, ANKRD17, CDK5, TBC1D20, CRPPA, DNAJC30, NDP, KDM6A, CLCN2, CELF2, PEX11B,
TCP1, POLG, LONP1, ABAT, NEUROD2, TUBGCP2, ATP6V0A1, POMGNT1, TCIRG1, HSPB1, ARG1, OSTM1, SETD1B, TRAK1, CPT1C, CABP4, SCN2A, SIGMAR1, SBF2, GNAO1, NRAS, GABRA1, LYST, WDR62, BSCL2,
VARS1, PEX10, XPC, MT-TL2, PPP3CA, NEU1, KPNA3, TRIM8, IARS2, ARX, ATL1, GRIA4, LGI1, SOX10, CACNA1A, ARHGAP19, NLGN4X, GDAP1, DEAF1, TFG, DHPS, YARS1, SUMF1, LETM1, TRAPPC11,
MAF, SLC1A2, ASL, CEP85L, LSS, FLCN, ARSA, PPP2R5C, ROGDI, AHSG, MT-ND4L, HNRNPU, MADD, NUP188, TMEM63B, ASNS, UQCRC1, UBE4B, NEXMIF, ELOVL4, RRM2B, GUF1, NAXD, DNAJB6, PLCB1,
GNB5, CLN8, MT-CO3, RMRP, LRRC7, PMP2, PURA, FARS2, YRDC, ADK, UNC13A, PROM1, PIGS, ALDH5A1, MFF, EPM2A, CNTNAP2, GMPPB, NBEA, RAB18, SLC25A10, NOTCH1, LIPT2, SUOX, TIMM50,
PGAP2, CEP126, NMNAT1, NACC1, APC2, ZNF526, RDH11, DPYD, AKT3, ACOX1, CAMK2A, MYD88, MED13L, STXBP1, DHDDS, DMXL2, MCOLN1, KPTN, DPM1, PRDM16, ADRA2B, RFC1, PIGY, POMT1, MGAT2,
CACNA1E, VPS13A, MT-CO2, ANKRD11, PIGL, MT-CYB, TBC1D24, RTN2, NHLRC1, MEGF10, KCNA1, PPT1, CDK19, REL, NEFL, FBXO38, PTS, TPP1, AP3D1, PRDX3, PSAT1, RAB7A, ANTXR1, GABRG2, AP2M1,
SYT1, FKRP, AASS

Exact source: HP:0001311
